Disease: split hand-foot malformation 1
Species: Homo sapiens
Database: GenCC gene-disease validity submissions
Identifier: MONDO:0008464

Genes (1):
- DLX5 (distal-less homeobox 5): moderate (autosomal dominant, Ambry Genetics); strong (autosomal dominant, PanelApp Australia) PMID:12112878 PMID:20534536
